Organism: Homo sapiens
Source: ChEA3 tissue library, breast
Content: genes co-expressed with the factor in samples of this tissue

Co-expressed genes (300):
HS3ST4, TSPAN7, WDR74, ZFHX3, OAZ2, STUM, PTCH2, ANKRD30BL, SIAE, TTI2, FOXF2, RNY4P13, SKOR2, CSKMT, TMEM107, MICA, PGAP1, LCOR, H4C13, LRTM1, REPS2, SACK1A, SLX4IP, MINAR2, RNASEH2B,
RIC8B, AC004945.1, AC008914.1, NDUFA8P1, DCUN1D3, BCDIN3D, NHLRC2, IGKV2-29, MTHFD2P1, CDR1, TTLL5, GPR85, EFR3B, ENOX1, PPM1N, MYOG, UBTFL9, FAM76A, TRIM38, PAK3, SCUBE1, TIAL1, ZSWIM1, NOVA2, RNF150,
CNKSR2, CCBE1, DISP2, COLEC12, WNT3, LRRC37A, STK33P1, FMR1, SP8, ZNF527, TOX4, TRIM72, SENP2, RPGRIP1, CELF4, ERCC4, RP11-113I24.1, ST8SIA1, GSG1L, GSTT4, MYO9A, TIMM50, TTC39C, OR8B5P, FAM110B,
PCNX2, ZNF638, CTD-2369P2.10, GABBR2, PDGFA, TAF1D, SDC3, RP11-43P5.1, SLC30A7, TNFRSF13C, PTGIR, ZNF462, ANKS1B, ZNF578, PGBD4, FABP5P3, TRO, SYT14, ETFBKMT, RP11-324F21.1, MIA2, DIP2C-AS1, SUZ12P1, HECTD4, SULT1A1,
AGKP1, WDR36, TSEN15P2, POU5F1P5, GRM3, SRGAP2B, ZNF70, BAG4, FOXL1, RELN, SRD5A3P1, HMGN1P14, NUDT19P4, KLLN, NUDT19P3, CH17-232I21.1, DAW1, EIF4A2, SCN9A, NRSN1, MRPL42, ELAVL3, GPATCH2, RIMBP3, RP1-223H12.5,
AC003002.4, MDN1, ZBTB20, MAPK9, BTBD9, GLRX5, TEX101, EMX2, STXBP4, AC007204.3, RP11-700F16.2, KIAA1210, ZNF407, PPEF2, SLC30A4, KRT18P31, GOLGA3, RP11-395C17.1, FLNC, SPG7, INTS6, SMG1P1, NPTX1, FEZF2, ATM,
PPIE, ABC13-47488600E17.1, LMO3, AC010970.2, RPS20P31, BLTP3A, ACVR2B, PRR13P1, VENTXP6, TRHDE, RPL12P24, AC110602.1, SGIP1, MAGED4, PHB1P15, RP11-761B3.1, ARID1B, ZNF506, BROX, SMG1P3, FANK1, CELF5, MCOLN3, RP11-532F6.2, RP11-234B24.5,
AC073055.2, NPM1P40, ZNF280B, MDM4, LILRB1, RPS3AP46, RP11-844G16.1, DR1, RP11-829H16.5, HRNR, HMGN1P36, ZEB2, RP11-350G24.2, RPLP1P13, ZNF268, RP11-797J4.1, THADA, POU2F1, RPGRIP1L, ZNF460, EDDM3CP, RP11-93O17.2, GPALPP1, H4C6, ATP6V1G1P6,
MIR9-1HG, HINT3, PHC3, SFI1, LIMD1, BIRC6, FOXF1, TMEM14EP, PDLIM2, TOR1AIP2, MACF1, RREB1, CEP295NL, MAP1A, PLCG2, FBXL18, COA6, AC009299.5, RPL23AP51, HLA-DQA1, CHST5, TIGD1, POU3F3, ATXN3, SMG1,
AC073476.1, FOXK1, S1PR2, AKR1B1P4, VPS13C, HNRNPA1P54, RP11-234P3.2, RP11-384A12.1, SMG1P4, CD47, AC074338.5, AC073264.6, HERC1, GS1-309P15.3, IGHV3-33, WDFY2, MTCYBP1, SYNE1, DNAH14, RP11-578F21.10, RP11-539D10.2, CYP4F36P, INO80D, PCDHB1, CTD-2036J7.1,
FGF5, NEFLP1, TAS2R64P, PRY, MON1B, MTND3P13, MGA, LANCL3, ALG14, RP11-393I23.3, RP11-427G18.1, RP11-710N8.3, RICTOR, RP1-315G1.1, COX6B1P7, KRTAP2-1, OR5AH1P, YWHAEP4, RP11-231C14.8, AL139333.1, AC008171.1, GPLD1, VPS13D, RP11-483E23.7, AC091493.1,
ISCUP1, RP11-200A13.1, CACNA1A, COX5BP3, AGO3, RP1-139G21.4, ACTG1P14, SZT2, RP11-5A11.2, H2AC2P, SNX2P2, RP11-299A16.1, RP1-138A5.2, OR52I1, CTD-2537I9.19, DYNLT3P1, CDC42EP3P1, RBPJ, RHOXF1P2, TRIM41, PCDHGB9P, DNM1P47, RP11-955H22.4, DNAAF11P1, NOTCH2NLA

Transcription factor: ZNF354B (zinc finger protein 354B)
